intelligence
Homo sapiens, Harmonizome dataset GeneRIF Biological Term Annotations

The ability to learn and to deal with new situations and to deal effectively with tasks involving abstractions. (Experimental Factor Ontology, EFO_0004337)

Set type: biological term
Association: gene-biological term associations from literature-supported statements describing functions of genes
Measurement: association by literature curation

Genes (37):
- MAOA (monoamine oxidase A)
- OXTR (oxytocin receptor)
- SLC6A3 (solute carrier family 6 member 3)
- EVC (EvC ciliary complex subunit 1)
- NTF3 (neurotrophin 3)
- FNBP1L (formin binding protein 1 like)
- DMPK (DM1 protein kinase)
- CADPS2 (calcium dependent secretion activator 2)
- MCPH1 (microcephalin 1)
- DTNBP1 (dystrobrevin binding protein 1)
- CHRM2 (cholinergic receptor muscarinic 2)
- ALDH5A1 (aldehyde dehydrogenase 5 family member A1)
- ASPM (assembly factor for spindle microtubules)
- PEX10 (peroxisomal biogenesis factor 10)
- BDNF (brain derived neurotrophic factor)
- LINC01587 (long independently transcribed non-coding RNA 1587)
- FMR1 (fragile X messenger ribonucleoprotein 1)
- ZNF804A (zinc finger protein 804A)
- COMT (catechol-O-methyltransferase)
- TRIM31 (tripartite motif containing 31)
- EGF (epidermal growth factor)
- SHANK3 (SH3 and multiple ankyrin repeat domains 3)
- STX1A (syntaxin 1A)
- BRAF (B-Raf proto-oncogene, serine/threonine kinase)
- WT1 (WT1 transcription factor)
- IL6R (interleukin 6 receptor)
- HTR2A (5-hydroxytryptamine receptor 2A)
- STK32B (serine/threonine kinase 32B)
- KDM5C (lysine demethylase 5C)
- CTSD (cathepsin D)
- EVC2 (EvC ciliary complex subunit 2)
- ATXN1 (ataxin 1)
- TSC2 (TSC complex subunit 2)
- NRN1 (neuritin 1)
- CCKAR (cholecystokinin A receptor)
- GDI1 (GDP dissociation inhibitor 1)
- OPN5 (opsin 5)
